Gene set: GOCC_TRIGLYCERIDE_RICH_PLASMA_LIPOPROTEIN_PARTICLE
Species: Homo sapiens
Database: MSigDB 2026.2.Hs, GO cellular component
Description: triglyceride-rich plasma lipoprotein particle
Exact source: GO:0034385

Members (16):
- APOA4 (apolipoprotein A4)
- APOL1 (apolipoprotein L1)
- APOC2 (apolipoprotein C2)
- APOA5 (apolipoprotein A5)
- PCYOX1 (prenylcysteine oxidase 1)
- APOB (apolipoprotein B)
- SELENOS (selenoprotein S)
- APOA2 (apolipoprotein A2)
- APP (amyloid beta precursor protein)
- APOC4 (apolipoprotein C4)
- APOC1 (apolipoprotein C1)
- APOM (apolipoprotein M)
- APOE (apolipoprotein E)
- APOH (apolipoprotein H)
- APOC3 (apolipoprotein C3)
- APOA1 (apolipoprotein A1)
